Becker disease
Mus musculus, Alliance of Genome Resources disease annotations

A myotonia congenita that is characterized by muscle stiffness and an inability of the muscle to relax after voluntary contraction and that has material basis in homozygous or compound heterozygous mutation in the gene encoding skeletal muscle chloride channel-1 (CLCN1) on chromosome 7q34.

Identifier: DOID:0081335
Synonyms: CONGENITAL MYOTONIA, AUTOSOMAL RECESSIVE FORM; Myotonia Congenita, Autosomal Recessive
Parent terms: is a autosomal recessive disease; is a myotonia congenita
Evidence codes: IEA electronic annotation

Associated genes (1):
- Clcn1 (chloride channel, voltage-sensitive 1): implicated via orthology, IEA based on CLCN1 (Hsa)
